Organism: Xenopus tropicalis
Source: Gene Ontology annotations
Aspect: biological process
Evidence codes: IBA biological aspect of ancestor

Genes annotated directly (3):
- unc13a (unc-13 homolog A): involved in, IBA
- unc13b (unc-13 homolog B): involved in, IBA
- unc13c (unc-13 homolog C): involved in, IBA

GO term: dense core granule priming
A process that converts unprimed dense core granules (DCVs) to a pool of primed vesicles that are capable of fusing with the plasma membrane (fusion-competent) and thereby releasing their contents. Priming typically occurs after docking.
Identifier: GO:0061789
Synonyms: dense core vesicle priming; large dense-core vesicle priming; LDCV priming
Parent terms: is a protein-containing complex assembly; is a exocytic process; part of dense core granule exocytosis
